osteogenesis imperfecta type 6
Homo sapiens, GenCC gene-disease validity submissions

Identifier: MONDO:0013515

Genes (1):
- SERPINF1 (serpin family F member 1): strong (autosomal recessive, Labcorp Genetics (formerly Invitae)) PMID:21353196 PMID:21826736; strong (autosomal recessive, Laboratory for Molecular Medicine); strong (autosomal recessive, PanelApp Australia) PMID:21353196 PMID:23054245
